Organism: Homo sapiens
Source: Enrichr library ARCHS4 Cell-lines
Set type: genes most highly and specifically expressed in a cell line or tissue across uniformly processed public RNA-seq samples
Resource: http://amp.pharm.mssm.edu/archs4

Genes (2395):
AARD, ABCA12, ABCA5, ABCF1, ABHD11, ABRACL, ACAT1, ACBD6, ACOT13, ACOT4, ACP1, ACTG2, ACTR6, ACVR2A, ACYP1, ACYP2, ADAM1B, ADAMTSL3, ADGRF1, ADGRG1, ADIPOQ, ADIRF, ADK, ADORA2A, ADRB1,
AGBL5, AGR2, AHDC1, AIFM2, AIMP1, AK1, AKR1B10, AKR7L, AKTIP, ALDH1L1, ALDH2, ALDH3B2, ALDH6A1, ALG11, ALG14, ALG5, ALG6, ALKBH2, ALKBH4, ALPP, AMACR, AMZ2P1, ANAPC10, ANAPC11, ANAPC15,
ANAPC16, ANKRD19P, ANKRD2, ANKRD30BP2, ANKRD36B, ANKRD36BP1, ANKRD37, ANKRD39, ANO1, ANXA3, ANXA8, AP1M2, AP2S1, AP4B1, AP4M1, AP5S1, AP5Z1, APIP, APOBEC3D, APOD, APOO, APOOL, APPL1, ARHGAP19-SLIT1, ARHGAP8,
ARHGDIB, ARHGEF35, ARHGEF38, ARHGEF9, ARID4B, ARID5B, ARL11, ARL14EP, ARL3, ARL6IP1P2, ARL6IP5, ARMC9, ARPC1A, ARPC1B, ARPC3, ARPC3P1, ARSG, ASB6, ASB8, ASCC1, ASRGL1, ASS1, ATAD2, ATAD3C, ATG10,
ATG3, ATG4C, ATOX1, ATP13A5, ATP1B1, ATP23, ATP2C2, ATP5F1A, ATP5F1C, ATP5F1E, ATP5F1EP2, ATP5MC1, ATP5MC1P3, ATP5MC3, ATP5ME, ATP5MF, ATP5MG, ATP5MGL, ATP5MK, ATP5PB, ATP5PD, ATP5PDP1, ATP5PF, ATP5PFP1, ATP5PO,
ATP6V0A4, ATP6V0E1, ATP6V1B1, ATP6V1C2, ATP6V1D, ATP6V1G1, ATP8A2, ATPSCKMT, AURKA, AURKAIP1, AURKAP1, AZGP1, B3GALT4, B3GAT2, BACE2, BAD, BAIAP3, BANF1P3, BANP, BARD1, BARX2, BATF, BBOX1, BCAP29, BCAS1,
BCCIP, BCDIN3D, BCL10, BCL2L15, BET1, BLNK, BLOC1S1, BLOC1S3, BLZF1, BMP3, BMP7, BMPR1B, BNIP1, BNIP3P28, BOLA1, BOLA2, BOLA2B, BOLA2P1, BOLA3, BOLA3P2, BOLA3P3, BORCS7, BPNT1, BRCC3, BRI3,
BRI3BP, BROX, BSPRY, BTBD7P1, BTBD9, BTC, BTF3, BTF3L4, BUD23, BZW2, C12orf57, C1GALT1C1, C4orf33, CA12, CAB39L, CABP7, CABYR, CACNA1A, CACNA1D, CACNG2, CACYBP, CACYBPP1, CACYBPP2, CADM1, CALM1,
CALM1P2, CALM2, CAMK2B, CAMK2N1, CAMK2N2, CAMKMT, CAMP, CAMTA1, CAP2, CAPN13, CAPZA2, CASP6, CATSPERH, CBLC, CBR1, CBR3, CBX6, CCDC107, CCDC137, CCDC142, CCDC167, CCDC171, CCDC174, CCDC175, CCDC18,
CCDC186, CCDC200, CCDC25, CCDC34, CCDC59, CCDC74BP1, CCL2, CCL22, CCL5, CCNA1, CCNI2, CCZ1B, CD163L1, CD2BP2, CD3G, CD40, CD47, CD58, CD82, CDADC1, CDC26, CDC42EP5, CDC50B, CDC6, CDH6,
CDK11A, CDK11B, CDK12, CDK7, CDKAL1, CDKN3, CDS1, CEBPB, CEBPZ, CEBPZOS, CELF4, CELF5, CENATAC, CENPE, CENPK, CENPL, CENPP, CENPQ, CENPS, CENPW, CEP128, CEP41, CES1, CETN2, CETN3,
CFAP251, CGA, CGNL1, CHAC2, CHAF1B, CHCHD1, CHCHD4, CHCHD5, CHCHD7, CHMP4A, CHMP4C, CHMP6, CHORDC2P, CHRNA6, CHST11, CHST5, CHURC1, CHURC1-FNTB, CIITA, CIMIP2A, CINP, CIRSR, CISD1, CISD2, CISD3,
CKLF, CKLF-CMTM1, CKMT1A, CKMT1B, CKS1B, CKS2, CLCC1, CLDN11, CLDN22, CLDN3, CLDN4, CLDN7, CLEC2D, CLIC3, CLIC4P1, CLSPN, CLU, CLVS1, CMAHP, CMC1, CMC2, CMSS1, CMTM8, CNBD2, CNIH4,
CNKSR2, CNNM2, CNOT4, CNPY2, CNR2, COA1, COA3, COA6, COA8, COL6A3, COLEC10, COMMD1, COMMD10, COMMD2, COMMD3, COMMD6, COMMD9, COMT, COPS4, COPS6, COPS9, COQ3, COQ6, CORO1A, COX14,
COX16, COX17, COX19, COX20, COX20P1, COX4I1, COX5A, COX5B, COX6B1, COX6C, COX7A2, COX7A2L, COX7B, COX7B2, COX7C, COXFA4, CPA4, CPB1, CPEB1, CPM, CPNE3, CPPED1, CPVL, CRACDL, CRACR2B,
CRB1, CRCP, CREB3L4, CRIP2, CRIPT, CROT, CRYAB, CRYZL1, CSAG1, CSAG2, CSAG3, CSF1R, CSKMT, CSMD1, CST6, CSTA, CSTB, CSTF1, CT45A2, CT45A3, CT45A5, CTAG2, CTBP2, CTCF, CTNNBL1,
CTNND2, CTSLP2, CTSV, CWC15, CWC27, CWF19L2, CXCL14, CXCR5, CXXC5, CYB561, CYB561D2, CYB5A, CYB5R1, CYB5R2, CYCS, CYCSP35, CYP1A1, CYP1A2, CYP1B1, CYP20A1, CYP2J2, CYP4B1, CYP4Z1, CYRIA, DAAM1,
DAD1, DAP3, DAPP1, DAW1, DBF4, DBI, DCTN6, DCTPP1, DCUN1D1, DCUN1D3, DCXR, DDC, DDRGK1, DDTL, DDX27, DDX51, DDX55, DDX59, DECR1, DENND2D, DEPTOR, DERL1, DERL2, DGCR6, DGUOK,
DHODH, DHRS2, DHRS3, DHRS7, DHRS7B, DHRSX, DHX32, DIAPH3, DIO2, DIRAS2, DISP2, DLEC1, DLEU1, DLG3, DLX3, DLX6, DMAC2L, DNAAF1, DNAAF10, DNAJB9, DNAJC1, DNAJC15, DNAJC17, DNAJC19, DNAJC19P9,
DNAJC2, DNAJC24, DNAJC3, DNASE2, DNMT3A, DNPEP, DNPH1, DNTTIP2, DOC2A, DPH3, DPH5, DPH6, DPM1, DPM3, DPP6, DPPA4, DPY19L2P2, DPY30, DRAM2, DRG1, DSTN, DSTNP4, DSTNP5, DUSP11, DUSP23,
DUSP4, DYNLL1, DYNLRB1, DYNLRB2, DYNLT1, DYNLT2B, EAPP, EBAG9, EBF1, EBNA1BP2, ECD, ECE2, ECI1, EDN1, EDN2, EEF1AKMT1, EEF1DP3, EEF1E1, EEF1GP1, EEF2KMT, EFCAB10, EFCAB11, EFHD1, EFNA5, EFR3B,
EGFL8, EHF, EIF1AX, EIF2B3, EIF2B5, EIF2S1, EIF2S2P4, EIF3CL, EIF3H, EIF3K, EIF3KP3, EIF3M, EIF4A1P13, EIF4BP7, EIF4EBP3, EIF5A2, EIF5AL1, ELAPOR1, ELF3, ELMO1, ELOB, ELOBP1, ELOC, ELOCP18, ELOCP2,
ELOCP22, ELOCP29, ELOCP31, ELP4, ELP6, EMC3, EMC3-AS1, EMC6, EMC9, EMG1, EML5, EMP2, EMX2, ENDOU, ENOX1, ENY2, EPGN, EPHB6, EPN3, ERBB2, ERCC4, ERG28, ERGIC2, ERH, ERICH1,
ERP27, ESCO2, ESF1, ESRP1, ETFDH, ETFRF1, ETNK2, EXOSC1, EXOSC3, EXOSC7, EXOSC8, EXPH5, EYA1, EYA3, F12, FA2H, FAAP20, FAAP24, FABP6, FAF1, FAH, FAHD1, FAIM, FAM107A, FAM110A,
FAM110B, FAM111B, FAM114A2, FAM124A, FAM133A, FAM133B, FAM133DP, FAM149B1, FAM161B, FAM162A, FAM174A, FAM177A1, FAM204A, FAM227B, FAM25A, FAM25BP, FAM25C, FAM25G, FAM50B, FAM76A, FAM86C2P, FANCB, FAR2, FASTKD2, FBLN2,
FBP1, FBXL20, FBXO32, FBXO33, FBXO36, FBXO48, FBXW9, FDX2, FGF12, FGF18, FGF23, FGF8, FHIP1A, FIBP, FIGNL1, FIS1, FKBP11, FKBP14, FKBP1C, FKBP2, FKBP3, FKBP9P1, FLVCR2, FMR1NB, FOXA1,
FOXP1, FRA10AC1, FRG1, FRMD4B, FSAF1, FSCN3, FSD2, FUNDC1, FUT9, FXYD3, GABBR2, GADD45A, GADD45G, GADD45GIP1, GAGE1, GAGE12E, GALNT17, GALNT18, GALNT3, GALNT6, GAPDHP72, GAR1, GATA3, GBP1, GBP1P1,
GCA, GCHFR, GCM1, GCNT2, GCNT4, GDAP1, GDPD3, GDPGP1, GEMIN2, GEMIN6, GEMIN7, GGACT, GGCT, GGCX, GGT6, GGTLC2, GHRL, GJA5, GJD2, GLIPR1L2, GLMN, GLRX, GLRX2, GLTP, GLYATL2,
GM2A, GMFB, GNAZ, GNB1L, GNGT1, GNPTG, GOLT1A, GOSR1, GPATCH1, GPATCH11, GPATCH11P1, GPATCH2, GPATCH4, GPM6A, GPM6B, GPR153, GPR160, GPR85, GPX2, GRAMD2A, GRB7, GREM1, GRHL1, GRHL2, GRIA4,
GRIN3B, GRM3, GRPEL1, GSDMB, GSTM3, GSTM4, GTF2A2, GTF2F2, GTF2H5, GTF2IP1, GTF2IRD1P1, GTPBP10, GTPBP8, GUSBP5, H1-1, H1-3, H1-5, H2AC10P, H2AC8, H2AJ, H2AZ1, H2BC9, H3-5, H3C2, H3C3,
H3C6, H3C8, H4C12, H4C3, HACL1, HADH, HAGH, HAUS2, HAUS6P1, HDDC2, HDDC3, HENMT1, HEPACAM, HES1, HIBCH, HIC1, HID1, HIF3A, HIGD2A, HIKESHI, HILPDA, HINT1, HINT2, HIRIP3, HLA-DQA1,
HLA-L, HMGB1P1, HMGB1P27, HMGB1P29, HMGB1P39, HMGB1P4, HMGB1P45, HMGB1P5, HMGB1P9, HMGB2, HMGB3, HMGB3P11, HMGB3P7, HMGN1P14, HMGN3, HMOX2, HNMT, HNRNPA1P23, HNRNPA1P54, HOOK1, HOXC11, HOXC9, HPDL, HPF1, HR,
HS3ST1, HS3ST3B1, HSCB, HSD3B1, HSP90AA2P, HSP90AB2P, HSPD1P1, HSPE1, HUS1, HYI, HYLS1, HYPK, IAH1, IBA57, ICA1, IDH3A, IER5, IFI27L1, IFI30, IFI44L, IFT20, IFT22, IFT25, IFT43, IFT54,
IFT74, IGFBP5, IGFBP7, IGFL1, IGSF23, IK, IL12A, IL18, IL5RA, IL6R, IMMP1L, IMMP2L, ING1, ING2, ING3, INHBA, INHBB, INSL4, IQCE, IRF2, IRF2BPL, IRX2, IRX3, IRX5, ISG20,
ITFG2, ITGAE, ITGAX, ITGB5, ITGB6, ITPA, IVL, JKAMP, JMJD1C, JMJD4, JMJD7, JMJD7-PLA2G4B, JPH1, JSRP1, KAT14, KBTBD3, KCNG1, KCNH7, KCNJ15, KCNJ2, KCNJ3, KCNMA1, KCNN4, KGD4, KIAA0040,
KIAA1210, KIF16B, KIF9, KIN, KLHL18, KLHL27, KLK5, KLLN, KLRG2, KMO, KMT2E, KNOP1, KPNA7, KRABD1, KRT10, KRT10-AS1, KRT17, KRT18P11, KRT18P15, KRT18P16, KRT18P19, KRT18P23, KRT18P28, KRT18P3, KRT18P35,
KRT18P36, KRT18P40, KRT18P51, KRT18P52, KRT18P55, KRT18P58, KRT18P64, KRT18P65, KRT19, KRT19P1, KRT24, KRT25, KRT27, KRT28, KRT4, KRT5, KRT7, KRT78, KRT81, KRT8P21, KRT8P48, KRTAP4-1, KRTCAP2, KRTCAP3, KSR2,
LACTB2, LAD1, LAGE3, LAMTOR2, LAMTOR3, LAMTOR5, LARP7, LCMT2, LCP1, LDAF1, LDHC, LDLRAP1, LENG1, LEO1, LGI1, LIAS, LIMCH1, LIN52, LIPH, LITAF, LLPH, LMCD1, LMO3, LPAR4, LRAT,
LRR1, LRRC37A, LRRC4C, LRRC57, LRRC69, LRRC75A, LRTOMT, LSM3, LSM5, LSM6, LSM7, LSM8, LSMEM2, LTO1, LY6D, LY6K, LYPD3, LYPD4, LYPD6B, LYPLAL1, LYRM2, LYZL2, MAB21L4, MACC1, MACROD1,
MAD2L1, MAEA, MAFF, MAGEA12, MAGEA2, MAGEA3, MAGEA6, MAGI3, MAGIX, MAGOH, MAGOHB, MAL, MAL2, MALSU1, MANBAL, MANSC1, MAP3K13, MAP7D2, MAP9, MARVELD2, MARVELD3, MB, MCEE, MCM8, MCTS1,
MCUB, MDP1, MED10, MED11, MED18, MED19, MED21, MED27, MED30, MED31, MED4, MED6, MED7, MEST, METTL14, METTL18, METTL2A, METTL2B, METTL5, METTL6, MFAP3L, MGAT4A, MGLL, MGP, MGST1,
MGST2, MGST3, MICOS10, MIEN1, MIER1, MIF4GD, MINDY2, MIR1915HG, MISFA, MISP, MITD1, MIX23, MIXL1, MKKS, MKNK1, MLLT3, MLPH, MMAA, MMACHC, MMP13, MMP24, MNAT1, MND1, MNS1, MOB3B,
MOB4, MOGAT3, MORN2, MPC1, MPC2, MPHOSPH10, MPHOSPH6, MPHOSPH8, MPLKIP, MPP3, MPPE1, MPV17L, MPV17L2, MPZL2, MRM2, MRPL1, MRPL13, MRPL14, MRPL16, MRPL17, MRPL18, MRPL20, MRPL21, MRPL22, MRPL24,
MRPL27, MRPL30, MRPL30P1, MRPL32, MRPL33, MRPL34, MRPL35, MRPL36, MRPL39, MRPL46, MRPL47, MRPL48, MRPL51, MRPL52, MRPL53, MRPL54, MRPL57, MRPS10, MRPS11, MRPS12, MRPS14, MRPS16, MRPS17, MRPS17P9, MRPS18C,
MRPS21, MRPS22, MRPS23, MRPS24, MRPS26, MRPS28, MRPS31, MRPS33, MRPS34, MRPS36P1, MRPS7, MRPS9, MRTO4, MS4A2, MS4A5, MSMB, MSR1, MSX2, MT1A, MT1E, MT1G, MT1H, MT1X, MT2A, MTBP,
MTERF4, MTHFD1, MTHFD2P1, MTHFS, MTIF3, MTLN, MTM1, MTND1P23, MTND2P12, MTRNR2L10, MTURN, MUC15, MUCL1, MYCBP, MYNN, MYO15A, MYO3B, MYO9A, MYOG, MYPOP, MYRFL, MZB1, N4BP3, NAA20, NAA38,
NABP1, NACA4P, NACAP5, NAGK, NAMPTP1, NAT1, NAT2, NBDY, NBEAP3, NBPF17P, NBPF20, NBPF26, NBPF9, NCALD, NCCRP1, NCF4, NCOR1P1, NDUFA1, NDUFA11, NDUFA12, NDUFA2, NDUFA3, NDUFA5, NDUFA5P11, NDUFA5P12,
NDUFA6, NDUFA7, NDUFA9, NDUFAB1, NDUFAF1, NDUFAF2, NDUFAF3, NDUFAF4, NDUFAF5, NDUFAF7, NDUFB1, NDUFB11, NDUFB2, NDUFB3, NDUFB4, NDUFB4P3, NDUFB5, NDUFB6, NDUFB9, NDUFB9P1, NDUFB9P2, NDUFC1, NDUFC2, NDUFC2-KCTD14, NDUFS4,
NDUFS5, NDUFS6, NDUFV3, NECTIN4, NEDD4L, NEGR1, NEMF, NEUROD1, NEUROD2, NFIA, NFKBIB, NFYB, NGDN, NHP2, NIFK, NIFKP4, NIPAL1, NIT2, NKAP, NKIRAS2, NKX6-2, NME1, NME3, NME5, NME6,
NMI, NMUR2, NOG, NOL7, NOL8, NOP10, NOPCHAP1, NOSIP, NOTCH2NLA, NOTCH4, NOVA1, NOX4, NPC2, NPFF, NPFFR1, NPHP1, NPIPP1, NPM1P10, NPM1P51, NPR3, NR1I3, NR2C2AP, NRBF2, NRDE2, NRK,
NRXN3, NSFL1C, NSMCE1, NSMCE2, NSRP1, NSRP1P1, NSUN5, NSUN5P2, NT5C3A, NTAQ1, NTNG1, NUBP1, NUCB2, NUDT5, NUDT9, NUP37, NUPR1, NVL, OCIAD2, OFD1, OLR1, OMA1, OMD, OR7E21P, OR7E37P,
OR7E38P, OR8B7P, ORM1, ORM2, ORMDL2, OSER1, OSGEP, OSGEPL1, OSGIN2, OSTC, OSTF1, OTOR, OTUD6B, OVGP1, OVOL1, OXA1L, P2RX5-TAX1BP3, P2RY11, P2RY6, P3H4, PABPC3, PADI2, PAIP2, PAK1IP1, PAK3,
PAK6, PALMD, PAM16, PAQR7, PARD6B, PARK7, PARPBP, PAX5, PBDC1, PBX1, PCDH20, PCDH9, PCDHA5, PCDHB1, PCDHGA10, PCID2, PCLAF, PCLO, PCMT1, PCMTD1P7, PCP4, PDCD10, PDCD5, PDCL3, PDGFA,
PDGFB, PDXDC2P, PDZD11, PET100, PET117, PEX11A, PEX2, PEX3, PFDN1, PFDN2, PFDN4, PGAP3, PGBD4, PGM5, PGM5P2, PHACTR2, PHAX, PHEX, PHF14, PHF20, PHKG1, PHLDA2, PHYHIPL, PHYKPL, PI3,
PIGBOS1, PIGC, PIGF, PIGM, PIGP, PIGU, PIGX, PIK3C3, PIMREG, PIN4, PINX1, PIPSL, PKIA, PLAAT2, PLAAT3, PLAAT4, PLAC8, PLAC9, PLCH1, PLD5, PLEKHA3, PLEKHA8P1, PLEKHF1, PLEKHG6, PLGRKT,
PLTP, PMFBP1, PMM2, PNKD, PNPLA4, PNPLA8, POC1A, POLD3, POLE4, POLR1F, POLR2F, POLR2H, POLR2I, POLR2K, POLR2L, POLR3H, POLR3K, POMP, POP1, POP5, POTEE, POTEM, POU2F3, POU6F2, PPA2,
PPARG, PPCDC, PPCS, PPFIA3, PPFIBP2, PPIA, PPIAL4A, PPIAL4E, PPIAL4F, PPIAL4G, PPIAP23, PPIAP24, PPIAP26, PPID, PPIL3, PPM1N, PPP1R3D, PPP1R7, PPP2R3C, PPT1, PRAMEF17, PRDX4, PREX1, PRICKLE4, PRKRIP1,
PRLHR, PRLR, PROM2, PRPF18, PRR13P5, PRR15, PRR15L, PRR34, PRRG2, PRRG3, PRRG4, PRRT3, PRSS27, PRSS8, PRXL2B, PSAPL1, PSENEN, PSG2, PSG4, PSMA2, PSMA3, PSMA4, PSMA5, PSMA6, PSMA7,
PSMB1, PSMB2, PSMB5, PSMC1, PSMC5, PSMC6, PSMD12, PSMD7, PSME2, PSMG2, PSMG3, PTAFR, PTCD1, PTGDR2, PTGIR, PTGR1, PTMAP3, PTMAP5, PTPMT1, PTPN20, PTRH2, PTRHD1, PTS, PUM3, PUS3,
PWWP2B, PXMP2, PXMP4, QTGAL, R3HDM2P2, RAB12, RAB17, RAB20, RAB25, RAB29, RAB2A, RAB36, RAB3D, RAB9A, RABAC1, RABIF, RAC1, RAD51, RAD51AP1, RAD52, RAD9A, RAE1, RALA, RALBP1, RALYL,
RAMAC, RANGRF, RASGEF1A, RASGEF1B, RASSF9, RBBP8NL, RBKS, RBM28, RBM34, RBM48, RBMX2, RBMXL1, RBX1, RCHY1, RDH13, REEP5, REXO1L1P, RFC1, RFXANK, RGS10, RGS16, RHBDL2, RHD, RHOV, RHOXF2B,
RIIAD1, RIN2, RIOX2, RIPK3, RIT1, RLIG1, RMDN1, RMND5B, RNASEH2B, RNASET2, RNF114, RNF122, RNF135, RNF144B, RNF168, RNF181, RNF216P1, RNF7, ROCK1, ROCK2, ROMO1, RP9, RPA3, RPAIN, RPF1,
RPF2, RPGRIP1, RPGRIP1L, RPL10AP3, RPL10AP6, RPL10P1, RPL10P14, RPL10P3, RPL11, RPL11P5, RPL12P1, RPL12P12, RPL12P13, RPL12P17, RPL12P33, RPL12P37, RPL12P38, RPL12P6, RPL13AP2, RPL13AP20, RPL13AP3, RPL14P5, RPL15, RPL15P18, RPL15P2,
RPL15P21, RPL17, RPL17P26, RPL17P33, RPL17P41, RPL17P44, RPL17P49, RPL19, RPL19P11, RPL19P13, RPL19P18, RPL19P20, RPL19P21, RPL21, RPL21P1, RPL21P10, RPL21P103, RPL21P104, RPL21P106, RPL21P107, RPL21P11, RPL21P110, RPL21P111, RPL21P112, RPL21P116,
RPL21P120, RPL21P126, RPL21P127, RPL21P129, RPL21P13, RPL21P131, RPL21P134, RPL21P17, RPL21P18, RPL21P2, RPL21P33, RPL21P4, RPL21P42, RPL21P47, RPL21P5, RPL21P50, RPL21P66, RPL21P7, RPL21P8, RPL22, RPL22L1, RPL22P11, RPL22P18, RPL22P22, RPL23A,
RPL23AP16, RPL23AP17, RPL23AP18, RPL23AP22, RPL23AP29, RPL23AP3, RPL23AP38, RPL23AP43, RPL23AP48, RPL23AP57, RPL23AP58, RPL23AP65, RPL23AP75, RPL23AP77, RPL23AP83, RPL24, RPL24P2, RPL24P4, RPL24P7, RPL24P8, RPL26, RPL26L1, RPL26P30, RPL26P31, RPL26P37,
RPL30P12, RPL30P15, RPL31, RPL31P11, RPL31P7, RPL32, RPL32P1, RPL32P26, RPL32P31, RPL32P34, RPL34, RPL34P1, RPL34P18, RPL34P23, RPL34P26, RPL34P31, RPL34P33, RPL34P34, RPL34P6, RPL35, RPL35A, RPL35AP, RPL35AP19, RPL35AP26, RPL35AP33,
RPL35AP35, RPL35P1, RPL35P2, RPL35P3, RPL35P4, RPL35P5, RPL35P8, RPL35P9, RPL36, RPL36A-HNRNPH2, RPL36AL, RPL36AP13, RPL36AP53, RPL36P16, RPL36P18, RPL36P2, RPL37P6, RPL38, RPL39L, RPL39P5, RPL3P1, RPL3P11, RPL3P12, RPL3P13, RPL3P2,
RPL3P3, RPL3P4, RPL3P5, RPL3P6, RPL3P7, RPL3P8, RPL41, RPL5P17, RPL5P26, RPL5P32, RPL5P33, RPL5P7, RPL6P2, RPL6P21, RPL6P25, RPL6P29, RPL6P30, RPL6P7, RPL6P8, RPL7, RPL7AP73, RPL7P1, RPL7P12, RPL7P13, RPL7P18,
RPL7P23, RPL7P24, RPL7P25, RPL7P26, RPL7P27, RPL7P32, RPL7P33, RPL7P37, RPL7P38, RPL7P41, RPL7P44, RPL7P45, RPL7P47, RPL7P49, RPL7P50, RPL7P51, RPL7P56, RPL7P6, RPL7P7, RPLP0P2, RPLP1, RPLP1P13, RPLP1P6, RPP21, RPP30,
RPP38, RPP40, RPS10P16, RPS10P2, RPS10P20, RPS12P18, RPS12P2, RPS12P23, RPS12P26, RPS12P28, RPS13, RPS13P2, RPS14, RPS15A, RPS15AP11, RPS15AP17, RPS15AP24, RPS15AP25, RPS15AP3, RPS15AP38, RPS15AP40, RPS15AP5, RPS16, RPS17P1, RPS17P2,
RPS18, RPS18P12, RPS18P13, RPS18P6, RPS18P9, RPS19, RPS19P1, RPS21, RPS21P4, RPS23, RPS23P1, RPS23P2, RPS23P7, RPS23P8, RPS23P9, RPS24, RPS24P13, RPS24P6, RPS26, RPS26P15, RPS26P2, RPS26P54, RPS26P55, RPS27, RPS27A,
RPS27AP2, RPS27AP3, RPS27L, RPS27P23, RPS27P29, RPS28, RPS29, RPS3AP12, RPS3AP23, RPS3AP25, RPS3AP32, RPS3AP47, RPS3AP49, RPS3AP5, RPS3AP9, RPS4X, RPS4XP13, RPS4XP15, RPS4XP16, RPS4XP18, RPS4XP2, RPS4XP22, RPS4XP4, RPS4XP6, RPS4XP8,
RPS4XP9, RPS6, RPS6KA5, RPS6KA6, RPS6P12, RPS6P20, RPS6P25, RPS7P10, RPS7P11, RPS7P13, RPS7P14, RPS7P15, RPS7P4, RPS7P5, RPS7P9, RPS8, RPS8P10, RPS8P3, RPSAP29, RPSAP3, RPSAP4, RPSAP48, RPSAP69, RRN3P3, RRP15,
RRP7BP, RSBN1L, RSL1D1, RSL24D1, RSPH1, RSPH14, RSPH3, RSPH9, RSRC1, RSU1, RTF2, RTKN2, RTP2, RUBCN, RUNX3, RWDD1, S100A11, S100A11P1, S100A12, S100A13, S100A16, S100A2, S100A4, S100A5, S100A6,
S100A7, S100A7A, S100A8, S100A9, S100P, SAA1, SAA2, SAMD11, SAMD12, SAMM50, SAP18, SAR1AP3, SARNP, SCAPER, SCEL, SCGB1D2, SCGB2A2, SCIN, SCLT1, SCLY, SCNM1, SCP2, SCUBE1, SCYL3, SDAD1,
SDC3, SDCBP2, SDF2, SDHAF1, SDHAF2, SDHAF3, SDHC, SDHD, SDR42E1, SEC11C, SEC22A, SEC61B, SEC61G, SEC62, SECTM1, SELENBP1, SELENOF, SELENOK, SELENOM, SELENOS, SELENOW, SEMA3E, SEMA4A, SENP2, SEPTIN7,
SEPTIN7P2, SERF1A, SERF2, SERHL2, SERTAD1, SERTAD4, SETD6, SETD9, SETP20, SETP6, SF3B6, SFR1, SFT2D1, SFXN4, SGO1, SGPL1, SH2D3A, SH2D4A, SH3BP2, SH3YL1, SHOX, SINHCAFP3, SIRT7, SIX3, SKA2P1,
SKIC8, SKIDA1, SLA2, SLC11A1, SLC15A1, SLC15A3, SLC24A3, SLC25A17, SLC25A26, SLC25A35, SLC25A45, SLC25A48, SLC25A5, SLC25A51P3, SLC25A5P2, SLC27A5, SLC2A11, SLC31A1, SLC35A1, SLC35E3, SLC35G3, SLC38A6, SLC39A4, SLC41A2, SLC44A3,
SLC52A3, SLC5A2, SLC5A8, SLC60A2P1, SLC66A1LP, SLC6A15, SLIRP, SLITRK2, SLITRK5, SLPI, SLX4IP, SMAGP, SMARCE1, SMARCE1P3, SMC2, SMC5, SMCO4, SMDT1, SMIM1, SMIM10L1, SMIM19, SMIM22, SMIM26, SMIM7, SMIM8,
SMPDL3B, SMUG1, SNRNP35, SNRPA1, SNRPB2, SNRPD1, SNRPD2, SNRPD2P1, SNRPD3, SNRPE, SNRPF, SNRPG, SNU13, SNX22, SNX27, SORD2P, SOWAHD, SOX11, SPA17, SPACA6, SPAG16, SPATA17, SPATA4, SPC25, SPCS1,
SPCS2, SPDEF, SPDYA, SPINK8, SPINK9, SPINT1, SPINT2, SPIRE1, SPNS2, SPRYD4, SPRYD7, SPSB2, SPTSSA, SPTSSB, SRD5A3, SREK1IP1, SRFBP1, SRP19, SRRM1, SS18L2, SSBP1, SSTR2, ST14, ST20, ST8SIA1,
STAC2, STAG2, STAG3L4, STAMBP, STBD1, STEAP4, STX8, STXBP6, SUB1, SUCLG1, SUGT1, SULT1A1, SULT2B1, SUMO2, SUPT20HL1, SURF1, SUSD2, SVBP, SVIP, SWSAP1, SYBU, SYCP2, SYCP3, SYF2, SYNE4,
SYNGR1, SYNGR2, SYPL1, SYT14, SYT15, SYT7, SYTL4, TACSTD2, TAF12, TAF1B, TAF3, TASP1, TATDN1, TATDN3, TAX1BP1, TBATA, TBC1D31, TBC1D7, TBL2, TBR1, TC2N, TCEA1P2, TCEAL1, TCEAL4, TCF25,
TCHHL1, TCHP, TCP10L, TDG, TDRD1, TDRD12, TECRP1, TEDC1, TEFM, TEKT5, TEN1-CDK3, TERB2, TERF1, TERF1P2, TERF1P3, TERF1P4, TES, TESMIN, TEX30, TFAM, TFAP2B, TFAP2C, TFB1M, TFF3, TFIP11,
TFPT, TGDS, TGFB3, TGM1, TGS1, TH, THAP1, THAP5P1, THOC7, THUMPD2, TIAM1, TICAM1, TIMCC, TIMM10, TIMM13, TIMM17A, TIMM21, TIMM50, TIMM8A, TIMM8B, TIMM9, TINCR, TIPIN, TJP3, TK1,
TLCD1, TMA16, TMA7, TMBIM4, TMCO1, TMEM125, TMEM126A, TMEM138, TMEM139, TMEM144, TMEM14A, TMEM14B, TMEM14C, TMEM154, TMEM18, TMEM184A, TMEM186, TMEM187, TMEM191C, TMEM192, TMEM209, TMEM216, TMEM223, TMEM254, TMEM256,
TMEM258, TMEM267, TMEM40, TMEM45B, TMEM50B, TMEM52B, TMEM53, TMEM54, TMEM60, TMEM68, TMEM69, TMEM70, TMEM79, TMEM87A, TMOD3, TMPRSS13, TMSB10, TNFSF13B, TNIP3, TNRC18P2, TOMM20L, TOMM5, TOMM7, TOX4, TPD52,
TPD52L1, TPM3P7, TPM3P9, TPMT, TPRKB, TPRKBP1, TRAF3IP2, TRAPPC2, TRAPPC2B, TRAPPC2L, TRAPPC4, TRAPPC6A, TREH, TREX2, TRGC1, TRIL, TRIM13, TRIM2, TRIM29, TRIM34, TRIM47, TRIM59, TRIM72, TRMT10A, TRMT10C,
TRMT112, TRMT13, TRMT6, TRNAU1AP, TRPM2, TRPM4, TRPS1, TSFM, TSGA10, TSLIG1, TSPAN15, TSR3, TSTD1, TTC1, TTC32, TTC39A, TTC39C, TTC9, TTF1, TUBAP2, TVP23A, TXLNG, TXN, TXN2, TXNDC17,
TXNDC9, TXNL4A, TXNP4, TYW1, TYW1B, TYW3, UBA52, UBA52P6, UBE2L3, UBE2T, UBE2V1, UBE2V2, UBE2W, UBL5, UBTFL9, UBXN11, UBXN8, UCHL3, UCP2, UEVLD, UFC1, UFD1, UFM1, UFSP2, UGT1A10,
UGT1A7, UMAD1, UMODL1, UMPS, UNC93B1, UPF2, UPF3A, UPF3B, UPP1, UQCC2, UQCC3, UQCC5, UQCR10, UQCR11, UQCRH, UQCRQ, USP18, USP53, USP8, USP8P1, UTP11, UTP23, UTP25, UTP3, VAMP8,
VAV1, VCF2, VDR, VGLL1, VMA12, VN1R71P, VPS26A, VPS26AP1, VPS28, VPS29, VPS35, VPS35P1, VPS36, VRK3, VTCN1, VTI1BP4, VWA1, WASL, WBP4, WDR83, WIPF2, WNT3, WNT4, WNT5A, WNT7B,
WWC3, XAGE1A, XAGE1B, XAGE2, XAGE3, XPNPEP3, YAE1, YEATS4, YWHAZP2, ZBTB20, ZBTB46, ZC2HC1A, ZC2HC1C, ZC3H8, ZCCHC17, ZCRB1, ZFAND2A, ZFYVE19, ZG16, ZHX1, ZIM3, ZMAT5, ZNF165, ZNF22, ZNF26,
ZNF277, ZNF280B, ZNF302, ZNF320, ZNF321P, ZNF326, ZNF333, ZNF347, ZNF414, ZNF467, ZNF486, ZNF527, ZNF557, ZNF567, ZNF576, ZNF578, ZNF600, ZNF620, ZNF665, ZNF677, ZNF684, ZNF688, ZNF704, ZNF750, ZNF766,
ZNF80, ZNF830, ZNF836, ZNF90, ZNF969P, ZNG1B, ZNG1C, ZNG1E, ZNHIT1, ZNRD2, ZNRF1, ZNRF2, ZP3, ZP4, ZPR1, ZRSR2, ZSCAN16, ZSCAN5A, ZSWIM7, ZWINT

Gene list: SKBR3
